Organism: Homo sapiens
Source: Harmonizome dataset CTD Gene-Chemical Interactions
Set type: chemical
Association: gene-chemical associations by manual literature curation
Measurement: association by literature curation

Genes (29):
ACTA2, ATF6, CAT, CYP1A2, CYP2E1, DDIT3, EIF2AK3, ERN1, GPT, HSPA1A, HSPA5, IFNG, IGF1, IGFBP3, IL10, IL1A, IL1B, IL4, IL6, MAPK1, MAPK3, MMP14, MPO, NFKB1, RB1,
RELA, TGFB1, TNF, VEGFA

Gene list: gadolinium chloride
Link: http://ctdbase.org/detail.go?type=chem&acc=C038958
